Organism: Xenopus tropicalis
Source: Gene Ontology annotations
Aspect: biological process
Evidence codes: ISS sequence or structural similarity

Genes annotated directly (1):
- ficd (FIC domain containing): acts upstream of or within, ISS

GO term: protein deadenylylation
The removal of an adenylyl group (adenosine 5'-monophosphate; AMP) from a protein amino acid.
Identifier: GO:0044602
Synonyms: protein deAMPylation
Parent terms: is a protein denucleotidylation
